Gene set: NUCLEAR SPECK
Species: Homo sapiens
Database: Enrichr library COMPARTMENTS Curated 2025
Set type: proteins located in a subcellular compartment
Resource: https://compartments.jensenlab.org/Search

Genes (346):
AAGAB, ABHD17A, ACIN1, ADAMTS4, ADGRD1, AFDN, AFF2, AIPL1, AK6, AKAP17A, AKAP8L, ALKBH5, ALYREF, AP5Z1, APEX1, API5, AREG, ARGLU1, ARHGAP18, ATP6V0A1, ATPAF2, ATXN2L, BARD1, BASP1, BAZ2A,
BCAS2, BCLAF1, BDNF, BMP2K, BNIP3L, BRD1, BRD2, CACTIN, CARD16, CARMIL1, CBLL1, CCNB3, CD2BP2, CDC25C, CDC34, CDC40, CDC5L, CDK12, CDK13, CDYL, CHD6, CHRNA3, CHTOP, CIRSR, CLK3,
CMYA5, CNOT7, COPS4, CPSF6, CRY2, CSNK1A1, CWC15, CWC22, CWC25, CXXC1, DACH1, DAZAP2, DDX17, DDX39A, DDX39B, DDX42, DDX46, DDX5, DENND1B, DGKQ, DGKZ, DHX15, DHX36, DNAAF1, DNAJC11,
DOCK1, DUSP11, DYRK1A, DYRK3, E2F7, EAPP, EFTUD2, EHMT2, EIF4E, ELL, ELL3, EP400, EPOR, ERBIN, ESX1, FAM107A, FAM193B, FAM76A, FAM76B, FBXL4, FEV, FIBP, FNDC1, FOXO4, FTO,
FYTTD1, GADD45A, GCAT, GLIS2, GPATCH2, GRK5, GTF2H2, GTF2H2C, GTF2H4, H2AX, HABP4, HBP1, HDAC4, HDAC5, HEATR5B, HECTD1, HEXIM2, HIF1A, HIKESHI, HNRNPU, HOXA6, HP1BP3, HSF4, HSPA1A, HSPA1B,
HSPB3, HSPB6, IFI16, IL15, IL16, ILRUN, INPPL1, ITPKC, JADE1, KANSL1, KAT6A, KAZN, KCNN4, KIF22, KLF15, LHPP, LIMK1, LMNA, LPXN, LUC7L2, LUC7L3, MAML3, MAPK14, MAPK9, MAPT,
MBD1, MBD4, MECOM, MEF2C, METTL3, MOCS2, MORF4L1, MSL1, MSX2, NAMPT, NCAPG2, NCBP3, NDUFB1, NEK6, NFATC4, NFKBIZ, NME8, NOC3L, NR0B1, NR3C1, NR4A2, NRDE2, NSRP1, NUAK2, NUP43,
NXF1, OGG1, OIP5, OSGEP, PACSIN2, PALB2, PARN, PASD1, PCBP1, PHF5A, PHF7, PIP5K1A, PLA2G6, PLAG1, PLCB1, PLRG1, PNISR, PNN, POLDIP3, POLI, POLR2D, POMP, POU4F2, PPIE, PPIG,
PPIH, PPP1R16B, PPP1R8, PPP4R3A, PPP4R3B, PQBP1, PRCC, PRKAA1, PRKAA2, PRKCA, PRKN, PRP4K, PRPF19, PRPF3, PRPF31, PRPF4, PRPF40A, PRPF6, PSKH1, PTPRH, PYHIN1, RADX, RBBP6, RBM10, RBM11,
RBM14-RBM4, RBM15, RBM15B, RBM19, RBM25, RBM27, RBM39, RBM4, RBM4B, RBM8A, REXO4, RFXAP, RMI2, RNPS1, RREB1, RSRC1, RTEL1, RUFY1, S100PBP, SAP130, SAP18, SARNP, SART1, SCAPER, SDCBP2,
SDE2, SEC14L3, SERPINB13, SETD1A, SF3A1, SF3A3, SF3B1, SF3B2, SFMBT2, SGK1, SIRT7, SLC28A1, SLC2A4RG, SLC34A1, SLU7, SMC4, SMC5, SMU1, SMURF2, SNRNP40, SNRNP70, SNRPA1, SNRPB2, SNURF, SNW1,
SON, SPRTN, SREK1, SRPK1, SRPK2, SRRM1, SRRM2, SRSF1, SRSF10, SRSF11, SRSF12, SRSF2, SRSF3, SRSF4, SRSF5, SRSF6, SRSF7, SRSF8, SRSF9, STK17A, SURF2, SYF2, SYNPO2L, TAB1, TAF5L,
TBXA2R, TCERG1, TCF12, TCIM, TENM1, TEPSIN, TERT, TFIP11, THAP7, THOC1, THOC6, THOC7, THRAP3, TIMM50, TMEM179B, TNFAIP8L2-SCNM1, TOPORS, TREML1, TRIM22, TRIM69, TRIP11, TRIP12, TUT1, U2AF1, U2AF2,
UBASH3A, UHMK1, UNC45A, USH1G, USP36, VIRMA, VPS72, WBP4, WHR1, WRN, WT1, WTAP, YLPM1, YTHDC1, ZBTB16, ZBTB18, ZC3H13, ZC3H14, ZC3H18, ZNF217, ZNF395
